Organism: Homo sapiens
Source: Enrichr library Rummagene signatures
Set type: gene sets mined from supplementary tables of open-access papers
Resource: https://rummagene.com/

Labelled up (23):
ABCC3 CD300LB CFP ENPP2 FPR1 FUCA1 GHRL GM2A GPR82 LPXN LRG1 MARCHF2 MYO1G NIBAN1 OLIG1 PCDH12 RAB7B SEMA4A SLC25A40 SOCS3 TIMD4 TMEM163 TSPAN7

Gene list: PMC7041704-JEM 20180649 TableS1.xlsx-IL-10 Reponse Up And down-Unnamed 6
Study: PMC7041704
